DNTTIP1 (Homo sapiens): relations recorded in curated interaction databases

DNTTIP1 interacts with A2M (IntAct) [PMID 32814053]; ABTB1 (BioGRID) [PMID 19930467]; ANP32B (IntAct/BioGRID) [PMID 32296183]; AR (IntAct/BioGRID) [PMID 33640491]; CCNA2 (IntAct/BioGRID) [PMID 26186194, 26496610, 28514442, 33961781]; CDC16 (BioGRID) [PMID 35271311]; CLCN2 (IntAct/BioGRID) [PMID 26496610]; DMWD (IntAct) [PMID 32814053]; DNM2 (IntAct) [PMID 32814053]; DNTT (BioGRID/HPRD) [PMID 11473582]; E2F6 (BioGRID) [PMID 23082233]; EAF1 (IntAct/BioGRID) [PMID 32296183]; EIF2S1 (BioGRID) [PMID 26344197]; ERG (IntAct/BioGRID) [PMID 35140242]; ESR1 (IntAct/BioGRID) [PMID 31527615]; ESR2 (IntAct/BioGRID) [PMID 21182203, 29509190]; EWSR1 (BioGRID) [PMID 24999758]; FEV (IntAct/BioGRID) [PMID 35140242]; FGFR3 (IntAct) [PMID 32814053]; FOXF2 (BioGRID) [PMID 33961781]; FOXJ2 (IntAct/BioGRID) [PMID 25609649]; GATA2 (IntAct/BioGRID) [PMID 35140242]; GCM1 (IntAct/BioGRID) [PMID 35140242]; GSPT1 (BioGRID) [PMID 35271311]; H2AC4 (BioGRID) [PMID 27248496].
DNTTIP1 interacts with H2AC8 (BioGRID) [PMID 27248496]; H2BC10 (IntAct/BioGRID) [PMID 25281560]; H2BC21 (BioGRID) [PMID 35271311]; H2BC4 (IntAct/BioGRID) [PMID 25281560]; H2BC6 (IntAct/BioGRID) [PMID 25281560]; H2BC7 (IntAct/BioGRID) [PMID 25281560]; H2BC8 (IntAct/BioGRID) [PMID 25281560]; H3-3A (BioGRID) [PMID 36089195]; H3-3B (BioGRID) [PMID 36089195]; H3C1 (IntAct/BioGRID) [PMID 25281560, 36089195]; H3C10 (IntAct/BioGRID) [PMID 25281560, 36089195]; H3C11 (IntAct/BioGRID) [PMID 25281560, 36089195]; H3C12 (IntAct/BioGRID) [PMID 25281560, 36089195]; H3C2 (IntAct/BioGRID) [PMID 25281560, 36089195]; H3C3 (IntAct/BioGRID) [PMID 25281560, 36089195]; H3C4 (IntAct/BioGRID) [PMID 25281560, 36089195]; H3C6 (IntAct/BioGRID) [PMID 25281560, 36089195]; H3C7 (IntAct/BioGRID) [PMID 25281560, 36089195]; H3C8 (IntAct/BioGRID) [PMID 25281560, 36089195]; H4C1 (BioGRID) [PMID 30804502]; H4C11 (BioGRID) [PMID 30804502]; H4C12 (BioGRID) [PMID 30804502]; H4C13 (BioGRID) [PMID 30804502]; H4C14 (BioGRID) [PMID 30804502]; H4C15 (BioGRID) [PMID 30804502].
DNTTIP1 interacts with H4C16 (BioGRID) [PMID 30804502]; H4C2 (BioGRID) [PMID 30804502]; H4C3 (BioGRID) [PMID 30804502]; H4C4 (BioGRID) [PMID 30804502]; H4C5 (BioGRID) [PMID 30804502]; H4C6 (BioGRID) [PMID 30804502]; H4C8 (BioGRID) [PMID 30804502]; H4C9 (BioGRID) [PMID 30804502]; HDAC1 (IntAct/BioGRID) [PMID 21258344, 23752268, 26496610, 28514442, 33961781, 35271311 and 1 more]; HDAC2 (IntAct/BioGRID) [PMID 21258344, 23752268, 35271311, 35831314]; HDAC6 (BioGRID) [PMID 35831314]; HMBOX1 (IntAct/BioGRID) [PMID 32296183]; HNF1B (IntAct/BioGRID) [PMID 35140242]; HNF4A (IntAct/BioGRID) [PMID 35140242]; HNRNPL (BioGRID) [PMID 28611215]; HOMEZ (IntAct/BioGRID) [PMID 25416956, 32296183]; HTT (IntAct) [PMID 32814053]; IRF8 (IntAct/BioGRID) [PMID 35140242]; KDM1A (IntAct/BioGRID) [PMID 23455924]; KLF3 (IntAct/BioGRID) [PMID 35140242]; LAS1L (BioGRID) [PMID 35271311]; LHX2 (IntAct/BioGRID) [PMID 35140242]; LHX4 (IntAct/BioGRID) [PMID 35140242]; MAGEA6 (IntAct/BioGRID) [PMID 32296183]; MDC1 (IntAct/BioGRID) [PMID 29656893].
DNTTIP1 interacts with MFAP1 (IntAct/BioGRID) [PMID 32296183]; MIDEAS (IntAct/BioGRID) [PMID 21258344, 26344197, 26496610, 35271311, 35831314]; MYC (BioGRID) [PMID 36424410]; MYCN (BioGRID) [PMID 35013218]; NANOG (BioGRID) [PMID 26687479]; NEFM (IntAct/BioGRID) [PMID 26496610]; NFIB (IntAct/BioGRID) [PMID 35140242]; PARP1 (BioGRID) [PMID 35271311]; PAX2 (IntAct/BioGRID) [PMID 35140242]; PAX6 (IntAct/BioGRID) [PMID 35140242]; PAX7 (IntAct/BioGRID) [PMID 35140242]; PAX8 (IntAct/BioGRID) [PMID 35140242]; PAX9 (IntAct/BioGRID) [PMID 35140242]; PHOSPHO2 (IntAct/BioGRID) [PMID 28514442, 33961781]; PICK1 (IntAct/BioGRID) [PMID 32296183]; PLK2 (IntAct/BioGRID) [PMID 26496610]; POLR2F (IntAct/BioGRID) [PMID 26496610]; PPM1G (BioGRID) [PMID 35271311]; PTMA (BioGRID) [PMID 35271311]; PYM1 (BioGRID) [PMID 26344197]; RAF1 (IntAct/BioGRID) [PMID 36244648, 37045861]; RNF113A (BioGRID) [PMID 35819319]; RPA1 (BioGRID) [PMID 24332808]; RPA2 (BioGRID) [PMID 24332808]; RPA3 (BioGRID) [PMID 24332808].
DNTTIP1 interacts with SAP30 (BioGRID) [PMID 35831314]; SH3RF2 (BioGRID) [PMID 24130170]; SLC16A11 (IntAct) [PMID 28666119]; SOX15 (IntAct/BioGRID) [PMID 35140242]; SOX17 (IntAct/BioGRID) [PMID 35140242]; SOX2 (IntAct/BioGRID) [PMID 35140242]; SP7 (IntAct/BioGRID) [PMID 35140242]; SPRED1 (IntAct) [PMID 32814053]; TBR1 (IntAct/BioGRID) [PMID 35140242]; TFAP4 (BioGRID) [PMID 19505873]; TLX1 (IntAct/BioGRID) [PMID 35140242]; TLX2 (IntAct/BioGRID) [PMID 35140242]; TLX3 (IntAct/BioGRID) [PMID 35140242]; TOR1A (IntAct) [PMID 32814053]; TRERF1 (IntAct/BioGRID) [PMID 21258344, 33961781, 35271311]; TRIM55 (BioGRID) [PMID 31391242]; TRIM63 (BioGRID) [PMID 31391242]; TSC1 (IntAct) [PMID 32814053]; UBQLN1 (IntAct) [PMID 32814053]; WDFY2 (IntAct/BioGRID) [PMID 26186194, 28514442, 33961781]; WWP2 (BioGRID) [PMID 31048545]; XPO1 (BioGRID) [PMID 26673895]; ZNF217 (BioGRID) [PMID 35831314].
DNTTIP1 is in a complex with HDAC1 (IntAct/CORUM) [PMID 14681455, 21258344, 21573134, 25653165, 32591534]; HDAC2 (IntAct/CORUM) [PMID 14681455, 21258344, 21573134, 25653165, 32591534]; MIDEAS (IntAct/CORUM) [PMID 14681455, 21258344, 25653165, 32591534]; ZNF541 (CORUM) [PMID 21573134].